GO term: 1-acylglycerophosphoserine O-acyltransferase activity
Species: Sus scrofa
Database: Gene Ontology annotations
Description: Catalysis of the reaction:a 1-acyl-sn-glycero-3-phospho-L-serine + an acyl-CoA = a 1,2-diacyl-sn-glycero-3-phospho-L-serine + CoA.
Identifier: GO:0106263
Parent terms: is a acyltransferase activity, transferring groups other than amino-acyl groups
Aspect: molecular function
Evidence codes: IEA electronic annotation

Genes annotated directly: enables, IEA (4):
- LPCAT4 (lysophosphatidylcholine acyltransferase 4)
- LPCAT3 (lysophosphatidylcholine acyltransferase 3)
- MBOAT1 (membrane bound O-acyltransferase domain containing 1)
- MBOAT2 (membrane bound O-acyltransferase domain containing 2)
